LysoSM(d18:1)
Homo sapiens, Harmonizome dataset HMDB Metabolites of Enzymes

Link: http://www.hmdb.ca/metabolites/HMDB06482
Set type: metabolite
Association: protein-metabolite associations by manual literature curation
Measurement: association by literature curation

Genes (10):
- B3GAT1 (beta-1,3-glucuronyltransferase 1)
- ENPP7 (ectonucleotide pyrophosphatase/phosphodiesterase 7)
- GBA2 (glucosylceramidase beta 2)
- PLCD3 (phospholipase C delta 3)
- PSAP (prosaposin)
- SAMD8 (sterile alpha motif domain containing 8)
- SMPD1 (sphingomyelin phosphodiesterase 1)
- SMPD2 (sphingomyelin phosphodiesterase 2)
- SMPD3 (sphingomyelin phosphodiesterase 3)
- SMPD4 (sphingomyelin phosphodiesterase 4)
